arsonoacetate metabolic process
Macaca mulatta, Gene Ontology annotations

The chemical reactions and pathways involving arsonoacetate, a synthetic, organic compound containing a single arsenic atom. Arsonoacetate and other arsenic containing compounds are used in agricultural applications as animal feed additives, cotton defoliants and post-emergence grass herbicides.

Identifier: GO:0018872
Synonyms: arsonoacetate metabolism
Parent terms: is a xenobiotic metabolic process; is a carboxylic acid metabolic process
Aspect: biological process
Evidence codes: IBA biological aspect of ancestor; IEA electronic annotation

Genes annotated directly (2):
- AS3MT (arsenite methyltransferase): involved in, IBA; IEA
- HEMK2 (HemK methyltransferase 2, ETF1 glutamine and histone H4 lysine): involved in, IEA
